Flank pain
Homo sapiens, Human Phenotype Ontology gene annotations

An unpleasant sensation characterized by physical discomfort (such as pricking, throbbing, or aching) and perceived to originate in the flank.

Identifier: HP:0030157
Parent terms: is a Pain

Genes with this phenotype in their diseases (15):
- ALG5 (ALG5 dolichyl-phosphate beta-glucosyltransferase): Autosomal dominant polycystic kidney disease (ORPHA:730, frequent)
- ALG9 (ALG9 alpha-1,2-mannosyltransferase): Autosomal dominant polycystic kidney disease (ORPHA:730, frequent)
- APRT (adenine phosphoribosyltransferase): Adenine phosphoribosyltransferase deficiency (ORPHA:976, occasional)
- BICC1 (BicC family RNA binding protein 1): Autosomal dominant polycystic kidney disease (ORPHA:730, frequent)
- CALR (calreticulin): Primary myelofibrosis (ORPHA:824, occasional)
- DNAJB11 (DnaJ heat shock protein family (Hsp40) member B11): Autosomal dominant polycystic kidney disease (ORPHA:730, frequent)
- GANAB (glucosidase II alpha subunit): Autosomal dominant polycystic kidney disease (ORPHA:730, frequent)
- IFT140 (intraflagellar transport 140): Autosomal dominant polycystic kidney disease (ORPHA:730, frequent)
- JAK2 (Janus kinase 2): Primary myelofibrosis (ORPHA:824, occasional)
- MPL (MPL proto-oncogene, thrombopoietin receptor): Primary myelofibrosis (ORPHA:824, occasional)
- NEK8 (NIMA related kinase 8): Autosomal dominant polycystic kidney disease (ORPHA:730, frequent)
- PKD1 (polycystin 1, transient receptor potential channel interacting): Autosomal dominant polycystic kidney disease (ORPHA:730, frequent)
- PKD2 (polycystin 2, transient receptor potential cation channel): Autosomal dominant polycystic kidney disease (ORPHA:730, frequent)
- TBX18 (T-box transcription factor 18): congenital anomalies of kidney and urinary tract 2 (OMIM:143400, 3/12)
- TET2 (tet methylcytosine dioxygenase 2): Primary myelofibrosis (ORPHA:824, occasional)
